# PMC9338531-13046 2022 2445 MOESM18 ESM.xlsx-AASE Cal62 KD-GeneID AR

Organism: Homo sapiens
Source: Enrichr library Rummagene transcription factors
Set type: gene sets mined from supplementary tables of open-access papers
Resource: https://rummagene.com/

Genes (833):
CREB3, DYSF, DNM2, GANAB, GOLGA3, UNC45A, IMP4, PRKDC, KCTD20, ATF4, BCAR1, ATP7B, FAHD2B, PPRC1, CALM3, AMFR, ATMIN, DPY19L4, EGFL7, NDST1, RSPRY1, NUDT22, MTPN, TUBB6, ZNF346,
GLIS3, RSRC2, SLC7A6, MIS18BP1, CMSS1, SORBS3, MAST2, BLCAP, PRKD3, PER3, COX7B, MRPL22, TMEM126B, PCNX4, HPS4, SLX4IP, KCNAB3, ATOX1, SUMF2, VDR, MARCHF7, USP13, SPATA6L, NUP205, TRIM11,
MPPE1, HSP90AB3P, RACK1, IFI27L2, ULK3, ABCC4, RAB27A, ACTN4, VARS1, FOXM1, ARHGDIA, MRPL23, IL17RC, CMC4, HSD3B7, SBNO1, LRRK1, GPAT4, CYRIB, ZFAND5, MICAL3, CDC27, NUP85, MEN1, MYO5A,
MRPS18C, LYRM7, CDK10, TSNAX, TFIP11, GNL1, ZFYVE21, TRIM32, SERPINB1, SLC25A1, MPRIP, SMC4, ZNF267, PARP8, ELFN2, CKAP5, ANXA11, HNRNPDL, GKAP1, TBC1D17, CCDC163, TOM1L1, TIA1, SMC1B, MXRA7,
MTRF1, SEC62, MTMR1, KIF18B, SAT1, NEK3, ELL2, MAGI1, PIGF, FLNA, SMARCA4, ZYX, PUF60, AURKB, FBXL5, ST7L, HNRNPCL1, INPP5K, TRIO, LUC7L2, UMAD1, CLINT1, PLEC, CALM1, PTPN9,
ATP11A, RPS6KB1, TGOLN2, INTS4, SH3BP2, MASTL, DELE1, MICAL2, RASA2, WDR1, MKRN1, RNF185, EML4, DNHD1, HSPA4, LCLAT1, TRMT6, VPS18, HSP90AB1, FNIP2, CCDC126, IQGAP3, HARS2, ANAPC7, MFF,
NCOR2, MGME1, AUP1, CENPT, GIPC1, CMC2, SHC1, TM7SF2, PEA15, LTBR, SNX5, GBA2, PARP6, RNF212, HMGN3, TIMP1, IKBKE, DXO, FN1, ERRFI1, GOLGA4, RAD54L2, RIPOR1, CSNK1D, FUZ,
OPA1, G6PC3, TMEM175, NOL8, DMTF1, TSPAN14, NFIC, SMG7, RPL7A, YY1AP1, BIRC6, HNRNPM, NDUFS1, SKIL, PSMB7, ALPK3, TM9SF4, GPAA1, VTI1A, WDR90, SPACA6, VCAN, TMEM120B, BMP2K, IVNS1ABP,
SLC71A1, RPS15, PLD1, SMIM7, CAMLG, PXN, PHACTR4, KMT5C, VEZT, ENAH, ELOC, DGKA, EEF2, OGT, DGKH, BCAP31, PICALM, RPS24, MZT2B, PTBP2, FHIP1A, DHCR7, POLR2A, YTHDC1, PROSER2,
YPEL5, B3GLCT, TRDMT1, PLEKHG3, RO60, MYCBP2, NDUFA13, RAD9A, ENTPD6, ATF7IP2, FERMT1, PSMD11, ARHGEF1, RPL23, CHID1, HNRNPH1, EPB41L5, CTTN, RPUSD1, CSAD, CD320, KRAS, DDX55, EWSR1, MPDZ,
PLEK2, ADD1, CHD3, KLHL12, CCP110, PRDM2, CERS5, DYNLRB1, TPP2, CEP170B, ZGRF1, BZW1, MKRN4P, ZWINT, CIRBP, PPHLN1, DPY30, ANKRD50, PDLIM7, CMTM7, PARP14, GAR1, ACSL4, ANKRD10, SEPTIN2,
MTG2, NME4, VPS13C, XPO1, EMSY, RGL1, ACP1, PCBP2, MRPL55, OSER1, WIPI2, SLC2A8, ZNG1A, RBM48, HP1BP3, GTF2H2C_2, FAM3A, AGAP3, ZC3H18, ARID1B, ASAP2, USP47, SLC35D4, PDXK, ZC3H4,
LAMB1, SCRIB, NME6, ACYP1, ERC1, BCAS3, GRIPAP1, PLOD3, ZNF136, SENP3, MTHFSD, ZNG1B, HNRNPC, TGFBR2, DCAF5, FLNB, PHF1, LSM14B, NIPA2, PRDM11, RSRP1, RUSC1, GIT1, MRPL33, GOLM2,
AP1S2, TATDN1, CCT2, DPH7, TRRAP, RPS6KA4, MYO18A, SMPD1, GGCX, AZIN1, TEX10, TSPAN5, PLEKHA1, DHPS, SPG7, EI24, CCDC43, WASHC4, YWHAE, ACTN1, SCHIP1, SLMAP, PPCDC, RER1, LBR,
SLC10A7, MTERF4, SUPT7L, NUP58, MYL9, MPHOSPH9, USP10, EIF3A, EXOG, TRAF4, SNX21, HUWE1, CLIP2, FAHD2A, VPS37A, FCHSD2, CSNK1G3, MOCOS, GTF2H2, TPCN2, NAT10, TPD52L2, SPRY3, BECN1, POLR3G,
HNRNPCL2, CLSTN1, DDX41, ZNF124, CENATAC, MYADM, NUMA1, SGCE, SNRPA1, DCAF17, SPDL1, ADGRB1, GTF2H2C, ANKRD11, CD59, DPCD, FHOD3, RALY, GAS6, PNPLA2, RDM1, CCDC66, CDC37, CLDND1, MRPL43,
SRRM2, FBF1, POLL, YBX3, TNRC6A, FOXN2, HYKK, ECT2, EIF3CL, PNPO, RAP1BL, LSM8, HNRNPA2B1, RUSF1, SH3D19, PSMC6, TXLNA, NCAPG2, AGPAT1, TSLIG1, HSPA8, CEBPZOS, ZNG1E, ETV4, GUCD1,
GOPC, LRCH3, ITCH, GPS2, GTF3C1, RAPGEF2, ZFAND6, PXDN, STAG3, GTF3A, CDC25B, OAZ1, PITPNM2, MARK3, ZNF670, PITRM1, SEC22C, UBE2G1, DOCK3, PPA2, ABI1, BCL2L11, CFAP20DC, COQ3, UTP4,
EML2, RILPL1, WDR59, SLC66A2, MLLT10, NFYB, CDK2, PCNP, CCDC159, DHRSX, SEC31A, CEP112, TPRA1, GCH1, VAPA, SLC25A23, MACROH2A1, VPS13A, FNBP1L, LPIN3, ZMIZ2, PRC1, NPEPPS, MOCS1, LEF1,
DCAF15, PSMC3, SKAP1, FKTN, ANAPC5, RPL30, CTNNAL1, SCAP, CYC1, ABCA7, TMEM80, ZNF23, ANXA3, INO80, GFM2, UBE2D3, CNN2, L3MBTL1, DEK, XRRA1, APLP2, DCLK2, ARF1, TFDP1, CEP290,
PMPCB, PPP6R2, ADRM1, FBLIM1, DERL3, RREB1, PAQR3, NAA40, TMEM138, SPSB3, PSIP1, DENND5A, ZBTB40, POLG, CD46, TMEM8B, PRKCSH, DST, RNH1, NIT1, FLOT1, IRAK1, MAD1L1, RGL2, PDP2,
OSBPL8, TPM2, ERGIC3, MZT2A, GON4L, PTGES3L-AARSD1, BAP1, NAB1, SAR1A, FANCG, NDUFB3, ACAD10, CTSZ, KLC1, AP3B1, ITGA3, FOXRED1, POLD3, RBIS, AAK1, MSRB3, PABIR2, RBFOX2, FBRS, PRPF38B,
IFI27, DUSP12, MEAK7, SLC20A1, PAM, CAAP1, GAK, NOP16, AAMP, JOSD2, SH3GLB1, ABCD4, ITGAE, CSNK1A1, PAN2, NCAPD3, PPP1R7, CLK4, MAPK3, HIPK3, PHKG2, ISOC2, TMEM170B, ARL13B, RAD17,
HNRNPU, SLC12A8, BDP1, RPL13, TBC1D23, DAXX, SMC6, NSMF, ZNRD2, BMAL2, DCP2, CEP57L1, EIF4A2, HMGA1, PHF14, ZNF880, TVP23B, ZNG1C, CTNNA1, PRELID2, BANP, MBOAT7, NEMF, NINL, ANXA2P2,
PLAG1, STAT6, NSD1, ZNF800, SLC8B1, RAP1B, RTEL1, NSMCE2, TASP1, UGGT2, RABAC1, NPL, PPP1R12A, GFPT1, DET1, SMPD4, RTF2, CSNK2B, SAE1, SLC35A3, SIPA1L1, TUBGCP2, SHFL, MET, ACD,
EHMT2, UCHL1, ERBIN, MAP4K4, PI4KB, TPM1, ZCCHC10, COX5A, DCXR, FZD6, EPB41L1, CYB5R5, MOSMO, SPECC1L, SLC6A8, FZD3, CSE1L, NISCH, SNRPB, NFIA, GSS, ISYNA1, DERL2, MCM7, CCDC88A,
SAMD4A, SLC35B3, GBF1, RPL35A, PIEZO1, AKTIP, CTNND1, EIF4G3, ELF4, MPZL1, CHD4, CCDC142, SMUG1, SPEG, ENO1, PTPRA, APH1A, DDX39A, ARFGAP1, PASK, SLC25A25, HNRNPA3, OCRL, MTA1, DDX1,
CREBBP, NOP56, NDUFS6, PCID2, DPM1, DUS3L, CYP2R1, SNF8, TUSC3, MTHFD2, OGDH, CNOT3, LPP, VIRMA, GNL2, ASPH, RWDD1, IFI27L1, GTF2I, AAR2, EIF3G, SH3YL1, AGK, UBE2J2, RAI14,
FRMD6, TMEM150A, PRDX1, ATXN2L, POLM, SPTAN1, FUCA2, KANK1, PPFIA1, ECPAS, ARHGAP22, ARIH2, CLTA, ZNG1F, ZNF541, SUPT5H, PLEKHA4, TCF3, SH3GL1, EIF3C, DNA2, TINF2, GPHRB, GOLIM4, DNM1L,
CLN3, TVP23C-CDRT4, SSH2, BIN1, FAM219B, DDX3X, ELOVL6, MELK, UCHL5, WSB1, DDAH2, NPDC1, CPPED1, GPATCH4, HNRNPH3, DPF1, ENTREP3, TFDP3, NARF, ZMYM2, RPP14, SYNE2, ATP13A3, SPOUT1, AP1G1,
TOX2, HSPD1, CUEDC1, RANBP3, FNDC3B, SFI1, ARHGEF12, SQLE, ATM, CDPF1, VPS36, TCF7L2, SLFN12L, PHF2, ST3GAL4, USP9X, NFIB, BRD1, UBQLN1, TVP23C, BRF1, USP21, RHPN1, RAPGEF6, DTNB,
CIB1, MAT1A, KIF9, DENND3, SPNS1, ANXA2, NSFL1C, USP53, PDCD5, NPLOC4, AGBL5, KITLG, RBMS2, FNBP1, DZIP3, STAG1, TRIM16, SLFN12, NCOA6, ARHGAP32, ATP2C1, TNIP1, TRIM16L, AP2M1, AARSD1,
PHF21A, SEPTIN7, DENND1B, YWHAZ, MPDU1, PYCR2, CEP164, BBX, RANBP1, DNM1, REXO5, MEIOC, HECTD4, GPHRA, CCDC24, IL11RA, NDUFB10, ARHGEF11, MAIP1, HNRNPCL4, CAPRIN2, CHD2, SMURF2, SELENOF, RPP21,
KRT8, CPSF1, IFT54, FSTL1, DDX27, ZFYVE16, MBD1, ITGB1

Study: PMC9338531
